Compound: PUMOSETRAG
Species: Homo sapiens
Database: Probes & Drugs

Targets (6):
- CYP3A4 (cytochrome P450 family 3 subfamily A member 4): biochemical pActivity 5.03
- HTR3A (5-hydroxytryptamine receptor 3A): partial agonist; drug target
- HTR3B (5-hydroxytryptamine receptor 3B): partial agonist; drug target
- HTR3C (5-hydroxytryptamine receptor 3C): partial agonist; drug target
- HTR3D (5-hydroxytryptamine receptor 3D): partial agonist; drug target
- HTR3E (5-hydroxytryptamine receptor 3E): partial agonist; drug target
